cholangiocyte
Danio rerio, ZFIN single-gene phenotypes, by affected structure or process

An epithelial cell that is part of the bile duct. Cholangiocytes contribute to bile secretion via net release of bicarbonate and water. They are cuboidal epithelium in the small interlobular bile ducts, but become columnar and mucus secreting in larger bile ducts approaching the porta hepatis and the extrahepatic ducts.

Identifier: ZFA:0009397
Synonyms: epithelial cell of bile duct
Parent terms: is a anatomical entity; is a duct epithelial cell
Aspect: zebrafish anatomy

Genes whose perturbation gives this phenotype (5):
- abcc12 (ATP binding cassette subfamily C member 12): (decreased amount) abcc12<ci203/ci203>; um14Tg ZDB-PUB-210328-3; (apoptotic process increased occurrence) abcc12<ci203/ci203>; um14Tg ZDB-PUB-210328-3; (apoptotic) abcc12<ci203/ci203>; um14Tg ZDB-PUB-210328-3
- man1a2 (mannosidase, alpha, class 1A, member 2): (filopodium decreased length) um14Tg + MO1-man1a2 ZDB-PUB-201120-132
- mpi (mannose phosphate isomerase): (increased amount) mpi<mss14/+> (AB) ZDB-PUB-220323-37
- tomm22 (translocase of outer mitochondrial membrane 22 homolog (yeast)): (increased amount) kyu1Tg; s939Tg + MO1-tomm22 ZDB-PUB-170303-5; (Wnt signaling pathway increased occurrence) kyu1Tg; s939Tg + MO1-tomm22 ZDB-PUB-170303-5
- vps51 (VPS51 subunit of GARP complex): (Golgi apparatus dilated) vps51<p9emcf/p9emcf> ZDB-PUB-060412-3
